GO term: phenylalanine transport
Species: Escherichia coli K-12
Database: Gene Ontology annotations
Description: The directed movement of phenylalanine, 2-amino-3-phenylpropanoic acid, into, out of or within a cell, or between cells, by means of some agent such as a transporter or pore.
Identifier: GO:0015823
Parent terms: is a carboxylic acid transport; is a nitrogen compound transport
Aspect: biological process
Evidence codes: EXP inferred from experiment; IBA biological aspect of ancestor; IDA direct assay; IMP mutant phenotype; NAS non-traceable author statement

Genes annotated directly (7):
- livF (branched chain amino acid/phenylalanine ABC transporter ATP binding subunit LivF): acts upstream of or within, IDA PMID:14702302 | involved in, NAS PMID:14702302
- livH (branched chain amino acid/phenylalanine ABC transporter membrane subunit LivH): acts upstream of or within, IDA PMID:14702302 | involved in, NAS PMID:14702302; IBA
- livG (branched chain amino acid/phenylalanine ABC transporter ATP binding subunit LivG): acts upstream of or within, IDA PMID:14702302 | involved in, NAS PMID:14702302
- livM (branched chain amino acid/phenylalanine ABC transporter membrane subunit LivM): acts upstream of or within, IDA PMID:14702302 | involved in, NAS PMID:14702302
- pheP (phenylalanine:H(+) symporter PheP): acts upstream of or within, EXP PMID:1711024
- livK (L-leucine/L-phenylalanine ABC transporter periplasmic binding protein): involved in, NAS PMID:14702302
- aroP (aromatic amino acid:H(+) symporter AroP): acts upstream of or within, IDA PMID:4919744; IMP PMID:9150230

Complexes and other annotated entities (1):
- Branched chain amino acid, leucine-specific ABC transporter complex: involved in, NAS PMID:14702302
